TG(22:1(13Z)/22:4(7Z,10Z,13Z,16Z)/18:3(6Z,9Z,12Z))
Homo sapiens, Harmonizome dataset HMDB Metabolites of Enzymes

Link: http://www.hmdb.ca/metabolites/HMDB51768
Set type: metabolite
Association: protein-metabolite associations by manual literature curation
Measurement: association by literature curation

Genes (34):
- APOA1 (apolipoprotein A1)
- APOA4 (apolipoprotein A4)
- APOA5 (apolipoprotein A5)
- APOB (apolipoprotein B)
- APOC3 (apolipoprotein C3)
- APOE (apolipoprotein E)
- CD36 (CD36 molecule (CD36 blood group))
- CEL (carboxyl ester lipase)
- CES1 (carboxylesterase 1)
- CETP (cholesteryl ester transfer protein)
- CPT1A (carnitine palmitoyltransferase 1A)
- CPT1B (carnitine palmitoyltransferase 1B)
- CPT2 (carnitine palmitoyltransferase 2)
- DGAT1 (diacylglycerol O-acyltransferase 1)
- DGAT2 (diacylglycerol O-acyltransferase 2)
- LIPA (lipase A, lysosomal acid type)
- LIPC (lipase C, hepatic type)
- LIPE (lipase E, hormone sensitive type)
- LIPF (lipase F, gastric type)
- LIPG (lipase G, endothelial type)
- LPL (lipoprotein lipase)
- MGLL (monoglyceride lipase)
- MOGAT1 (monoacylglycerol O-acyltransferase 1)
- MOGAT2 (monoacylglycerol O-acyltransferase 2)
- MOGAT3 (monoacylglycerol O-acyltransferase 3)
- MTTP (microsomal triglyceride transfer protein)
- P4HB (prolyl 4-hydroxylase subunit beta)
- PLB1 (phospholipase B1)
- PNLIP (pancreatic lipase)
- PNLIPRP1 (pancreatic lipase related protein 1)
- PNLIPRP2 (pancreatic lipase related protein 2 (gene/pseudogene))
- PNPLA3 (patatin like domain 3, 1-acylglycerol-3-phosphate O-acyltransferase)
- PNPLA4 (patatin like domain 4, phospholipase and triacylglycerol lipase)
- SLC27A1 (solute carrier family 27 member 1)
